LILRA5 (Homo sapiens): relations recorded in curated interaction databases

LILRA5 interacts with BOLA3 (BioGRID) [PMID 33961781]; CCT2 (BioGRID) [PMID 33961781]; CCT6B (BioGRID) [PMID 33961781]; CDCA8 (BioGRID) [PMID 33961781]; CHRNA5 (BioGRID) [PMID 33961781]; CNTNAP3 (BioGRID) [PMID 33961781]; CNTNAP3B (BioGRID) [PMID 33961781]; CTBS (BioGRID) [PMID 33961781]; EBF2 (BioGRID) [PMID 33961781]; ERFE (BioGRID) [PMID 33961781]; FGFR4 (BioGRID) [PMID 33961781]; GUSB (BioGRID) [PMID 33961781]; HGS (BioGRID) [PMID 33961781]; HSPA5 (BioGRID) [PMID 33961781]; IDUA (BioGRID) [PMID 33961781]; IL17RA (BioGRID) [PMID 33961781]; ITGA7 (BioGRID) [PMID 33961781]; JAG2 (BioGRID) [PMID 33961781]; LAMB2 (BioGRID) [PMID 33961781]; MELTF (BioGRID) [PMID 33961781]; NEU1 (BioGRID) [PMID 33961781]; PLXNA1 (BioGRID) [PMID 33961781]; POGLUT3 (BioGRID) [PMID 33961781]; RIGI (BioGRID) [PMID 32513696]; STAM (BioGRID) [PMID 33961781].
LILRA5 interacts with TCP1 (BioGRID) [PMID 33961781]; TMEM132A (BioGRID) [PMID 33961781]; TUBA1A (BioGRID) [PMID 33961781]; VWDE (BioGRID) [PMID 33961781]; WRAP73 (BioGRID) [PMID 33961781]; ZNG1C (BioGRID) [PMID 33961781].